Organism: Homo sapiens
Source: MSigDB 2026.2.Hs, GO molecular function

Members (43):
ARGLU1, BANP, CELF1, CELF2, CELF3, CELF4, CELF5, DDX5, ELAVL4, EP300, ERI1, HNRNPA1, HNRNPA2B1, HNRNPL, HNRNPU, PRPF39, PTBP1, RBM20, RBM22, RBM24, RBM4, RBM41, RBM7, RBPMS, RNPC3,
SF3B1, SLBP, SLU7, SNRPC, SOX9, SRSF2, SRSF6, TAF12-DT, TARBP2, TARDBP, TRA2B, U2AF1, U2AF1L4, U2AF2, WEE2-AS1, ZC3H14, ZRSR2, ZRSR2P1

Set: GOMF_PRE_MRNA_BINDING
pre-mRNA binding
Exact source: GO:0036002
